GO term: sequence-specific DNA binding
Species: Rattus norvegicus
Database: Gene Ontology annotations
Description: Binding to DNA of a specific nucleotide composition, e.g. GC-rich DNA binding, or with a specific sequence motif or type of DNA e.g. promotor binding or rDNA binding.
Identifier: GO:0043565
Synonyms: sequence specific DNA binding
Parent terms: is a DNA binding
Child terms with annotated genes: methyl-CpG binding (25); telomeric repeat DNA binding (38); unmethylated CpG binding (10); sequence-specific single stranded DNA binding (15); sequence-specific double-stranded DNA binding (1286)
Aspect: molecular function
Further genes annotated only to more specific terms: 893
Evidence codes: IBA biological aspect of ancestor; IDA direct assay; IEA electronic annotation; IMP mutant phenotype; ISO sequence orthology; ISS sequence or structural similarity

Genes annotated directly (115):
- Ar (androgen receptor): enables, IDA PMID:10385402; IEA; ISO
- Arnt (aryl hydrocarbon receptor nuclear translocator): contributes to, IDA PMID:11029639 | enables, ISO
- Atf1 (activating transcription factor 1): enables, IDA PMID:15084519; IEA
- Atf2 (activating transcription factor 2): enables, IDA PMID:17428807; ISO
- Atf5 (activating transcription factor 5): enables, IDA PMID:19531563; ISO
- Cbfb (core-binding factor subunit beta): contributes to, ISO
- Cebpa (CCAAT/enhancer binding protein alpha): contributes to, IDA PMID:8657121 | enables, IDA PMID:20176812; IEA
- Cebpb (CCAAT/enhancer binding protein beta): enables, IDA PMID:14661739; IEA; ISO
- Cebpd (CCAAT/enhancer binding protein delta): enables, IDA PMID:11792653
- Creb1 (cAMP responsive element binding protein 1): enables, IDA PMID:15632413; IDA PMID:16891311; IDA PMID:16959941; IEA; 1 more
- Ddit3 (DNA-damage inducible transcript 3): contributes to, IDA PMID:8657121
- E2f1 (E2F transcription factor 1): enables, IDA PMID:18096822; IEA; ISO
- E2f5 (E2F transcription factor 5): enables, IDA PMID:12063292
- Egr1 (early growth response 1): enables, IDA PMID:10837920; ISO
- Epas1 (endothelial PAS domain protein 1): contributes to, IDA PMID:12675925; ISO | enables, ISO
- Esr2 (estrogen receptor 2): enables, IDA PMID:12200235; IEA
- Esrra (estrogen related receptor, alpha): enables, IDA PMID:20215575; IEA; ISS; ISO
- Esrrb (estrogen-related receptor beta): enables, IEA; ISS; ISO
- Ets1 (ETS proto-oncogene 1, transcription factor): enables, IDA PMID:8635216; IEA; ISO
- Fos (Fos proto-oncogene, AP-1 transcription factor subunit): enables, IDA PMID:10830307
- Fosb (FosB proto-oncogene, AP-1 transcription factor subunit): enables, IDA PMID:10830307
- Fosl2 (FOS like 2, AP-1 transcription factor subunit): enables, IDA PMID:10830307
- Foxa1 (forkhead box A1): enables, IDA PMID:2227418; IEA; ISO
- Foxa2 (forkhead box A2): enables, IDA PMID:17408383; IEA; ISO
- Foxe3 (forkhead box E3): enables, IEA; ISO; ISS PMID:11980846
- Foxm1 (forkhead box M1): enables, IDA PMID:9242644; IEA
- Foxo1 (forkhead box O1): enables, IDA PMID:17916612; IEA; ISS; ISO
- Gata1 (GATA binding protein 1): enables, IDA PMID:7957872; IEA; ISO
- Gata2 (GATA binding protein 2): enables, IDA PMID:11093771; IEA
- Gata3 (GATA binding protein 3): enables, IMP PMID:9125153; IEA; ISO
- Gata4 (GATA binding protein 4): enables, IMP PMID:12704188; IEA; ISO
- Gata6 (GATA binding protein 6): enables, IDA PMID:8248184; IEA; ISO
- Gmeb2 (glucocorticoid modulatory element binding protein 2): enables, IDA PMID:10894151; IEA
- Hes1 (hes family bHLH transcription factor 1): enables, IDA PMID:11486045
- Hhex (hematopoietically expressed homeobox): enables, IDA PMID:11139473; ISO
- Hif1a (hypoxia inducible factor 1 subunit alpha): contributes to, ISO | enables, IDA PMID:18614764; ISO
- Hnf1a (HNF1 homeobox A): enables, IDA PMID:12753154; IDA PMID:14561216; IEA
- Hnf1b (HNF1 homeobox B): enables, IDA PMID:12860991; IEA
- Hnf4a (hepatocyte nuclear factor 4, alpha): enables, IMP PMID:16893891; IEA; ISO
- Hsf4 (heat shock transcription factor 4): enables, IDA PMID:15308659; IEA; ISO
- Irf1 (interferon regulatory factor 1): enables, IDA PMID:11880315; IEA; ISO
- Isl1 (ISL LIM homeobox 1): enables, IDA PMID:1691825; IDA PMID:7759514; IDA PMID:9514122; IEA; 1 more
- Jun (Jun proto-oncogene, AP-1 transcription factor subunit): enables, IDA PMID:10830307; IDA PMID:10837920; IDA PMID:12753154; IDA PMID:17428807; 1 more
- Junb (JunB proto-oncogene, AP-1 transcription factor subunit): enables, IDA PMID:10830307; IDA PMID:10837920; IEA
- Jund (JunD proto-oncogene, AP-1 transcription factor subunit): enables, IDA PMID:10830307; IDA PMID:10837920; IDA PMID:15860571; IEA
- Kcnip3 (potassium voltage-gated channel interacting protein 3): enables, IDA PMID:18191896
- Klf4 (KLF transcription factor 4): enables, IDA PMID:12034813; IDA PMID:15632413; IDA PMID:17659301; IEA; 1 more
- Klf5 (KLF transcription factor 5): enables, IDA PMID:21383775
- Max (MYC associated transcriptional regulator X): enables, IDA PMID:17341548
- Mef2a (myocyte enhancer factor 2a): enables, IDA PMID:10521511; ISO
- Mlxipl (MLX interacting protein-like): enables, IDA PMID:11724780
- Mtpn (myotrophin): enables, IDA PMID:12031792
- Mybbp1a (MYB binding protein 1a): enables, IDA PMID:2261643; IBA
- Myc (MYC proto-oncogene, bHLH transcription factor): enables, IDA PMID:15139290; IDA PMID:17341548
- Neurod1 (neuronal differentiation 1): contributes to, ISO | enables, ISO
- Nfkb1 (nuclear factor kappa B subunit 1): enables, IDA PMID:16135962; ISO
- Nkx2-1 (NK2 homeobox 1): enables, IDA PMID:17729273; ISO
- Nkx2-5 (NK2 homeobox 5): enables, IDA PMID:11042197; ISO
- Nkx2-8 (NK2 homeobox 8): enables, IDA PMID:12167706; IEA; ISO
- Nkx6-1 (NK6 homeobox 1): enables, IDA PMID:15883383
- Nr1h2 (nuclear receptor subfamily 1, group H, member 2): contributes to, IDA PMID:7892230 | enables, IEA
- Nr1h3 (nuclear receptor subfamily 1, group H, member 3): enables, IDA PMID:7935418; IEA
- Nr2f2 (nuclear receptor subfamily 2, group F, member 2): enables, IDA PMID:12777384; IEA; ISO
- Nr2f6 (nuclear receptor subfamily 2, group F, member 6): enables, IDA PMID:9343308; IEA; ISO
- Nr3c1 (nuclear receptor subfamily 3, group C, member 1): enables, IDA PMID:8618925; IDA PMID:9001244; IEA; ISO
- Nr3c2 (nuclear receptor subfamily 3, group C, member 2): enables, IDA PMID:8618925; IDA PMID:8690788; IEA
- Nr4a2 (nuclear receptor subfamily 4, group A, member 2): enables, IDA PMID:8737662; IEA; ISO
- Nucleolin (nucleolin multifunctional protein): enables, IDA PMID:6311246
- Pax6 (paired box 6): enables, IDA PMID:12370174; ISO
- Pax8 (paired box 8): enables, IDA PMID:11145590
- Pdx1 (pancreatic and duodenal homeobox 1): enables, IDA PMID:10094480; IEA; ISO
- Pgr (progesterone receptor): enables, IDA PMID:17109827; IEA
- Pou2f2 (POU class 2 homeobox 2): enables, IDA PMID:9196379; ISO
- Pou3f1 (POU class 3 homeobox 1): enables, IDA PMID:9196379; ISO
- Pou3f2 (POU class 3 homeobox 2): enables, IDA PMID:9196379; ISO
- Pou5f1 (POU class 5 homeobox 1): enables, IDA PMID:9196379; ISO
- Ptbp1 (polypyrimidine tract binding protein 1): enables, IDA PMID:1561080
- Rag1 (recombination activating 1): enables, IEA; IBA; ISO
- Rel (REL proto-oncogene, NF-kB subunit): enables, IDA PMID:15312903; IDA PMID:15496515
- Rest (RE1-silencing transcription factor): enables, IDA PMID:10490617; ISS; IEA; ISO
- Rfc1 (replication factor C subunit 1): enables, IDA PMID:9826522
- Safb (scaffold attachment factor B): enables, IDA PMID:9671816; IBA
- Smad3 (SMAD family member 3): enables, IDA PMID:12702545; IDA PMID:16205635; IDA PMID:16891311; IEA; 1 more
- Sp1 (Sp1 transcription factor): enables, IDA PMID:10837920; IDA PMID:12753154; IEA; ISO
- Spi1 (Spi-1 proto-oncogene): enables, IDA PMID:10867017; IDA PMID:15688197; IEA; ISO
- Srebf1 (sterol regulatory element binding transcription factor 1): enables, IDA PMID:9786926; IEA; ISO
- Srebf2 (sterol regulatory element binding transcription factor 2): enables, IDA PMID:12446768
- Srf (serum response factor): enables, IDA PMID:16822834; IEA; ISO
- Sry (sex determining region Y): enables, IMP PMID:15464265
- Sry3b2 (sex-determining region Y protein 3B2): enables, IMP PMID:15464265
- Stat1 (signal transducer and activator of transcription 1): enables, IDA PMID:16648019; ISO
- Stat3 (signal transducer and activator of transcription 3): enables, IDA PMID:16648019; IEA; ISO
- Stat4 (signal transducer and activator of transcription 4): enables, IDA PMID:16648019; ISO
- Stat5a (signal transducer and activator of transcription 5A): enables, IDA PMID:11064147; IEA; ISO
- Stat5b (signal transducer and activator of transcription 5B): enables, IDA PMID:11064147; IEA
- Stat6 (signal transducer and activator of transcription 6): enables, IMP PMID:15584925; IDA PMID:16648019; ISO
- Tef (TEF transcription factor, PAR bZIP family member): enables, IDA PMID:1916262
- Thap1 (THAP domain containing 1): enables, IEA; ISS; ISO
- Thra (thyroid hormone receptor alpha): enables, IDA PMID:8407924
- Top2a (DNA topoisomerase II alpha): enables, IDA PMID:11334111
- Tp53 (tumor protein p53): enables, IDA PMID:15632413
- Tp73 (tumor protein p73): enables, IDA PMID:15805112
- Tsn (translin): contributes to, IDA PMID:9681436 | enables, IEA
- Tsnax (translin-associated factor X): contributes to, IDA PMID:9681436 | enables, IEA
- Usf1 (upstream transcription factor 1): enables, IDA PMID:17408383; ISO
- Usf2 (upstream transcription factor 2, c-fos interacting): enables, IDA PMID:17408383
- Vdr (vitamin D receptor): enables, IDA PMID:16481392; IEA
- Wt1 (WT1 transcription factor): enables, IDA PMID:11071895; ISS; ISO
- Xbp1 (X-box binding protein 1): enables, IDA PMID:15486293; IEA; ISO
- Ybx1 (Y box binding protein 1): enables, IDA PMID:16278212
- Yy1 (YY1 transcription factor): enables, IDA PMID:10713133; ISO
- Zeb1 (zinc finger E-box binding homeobox 1): enables, IDA PMID:15226419
- Zfp382 (zinc finger protein 382): enables, IDA PMID:11154279
- Zfp384 (zinc finger protein 384): enables, IDA PMID:10669742
- Zfp423 (zinc finger protein 423): enables, IDA PMID:9774661; IBA; IEA; ISO

Genes annotated directly: enables, IEA (100):
Batf2, Elk1, Creb5, Thrb, Zfp708, Elf1, Etv2, Nr1h5, Elk4, Nfilz, Foxp1, Foxj1, Gatad2b, Znf454, Znf431l13, Atf7, Foxd3, Nr1i3, Esrrg, Etv6, Zfp950l6, Etv5, Foxl2, Foxd4, Zfp455l1,
Nr1i2, Nr2e1, Mta2, Ppard, Elf5, Zfp719, Elf3, Nr1d2, Etv4, Foxf1, Foxr2, Foxq1, Hnf4g, Gabpa, Zfp808l2, Foxi2, Rarg, Zfp954, Zfp445, Foxi3, Spib, Fn3krp, Nrl, Foxr1, Foxn4,
Bach2, Foxb2, Mta3, Fev, Zfp729, Mafk, Mta1, Rsl1, Nr1d1, Zfp431l10, Nr2c1, Ehf, Foxn3, Kdm2b, Zfp458, Foxl3, Etv3l, Zglp1, Etv1, LOC134485873, Gata5, Etv3, Spic, Elf4, Hsf5,
Gatad1, Nfe2l1, LOC102546572, Rere, Zscan12, Erfl, Zbtb48, Zfp939, Gmeb1, Rorc, Foxn2, Trps1, Bach1, Hoxd1, Nfe2l3, Erg, Zfp410, Hsfy2, Foxs1, Atf6b, Foxo6, Foxp4, Zkscan1, Znf431l2, Zfp846

Genes annotated directly: enables, IEA; ISO (161):
Scrt1, Rara, Camta1, Nr6a1, Sox18, Tcf7l2, Satb2, Nr2c2, Nr5a2, Ascl1, Foxa3, Nfatc2, Foxd2, Foxc2, Ascl2, Sirt3, Irf4, Prdm9, Heyl, Atoh1, Barx2, Foxb1, Foxj2, Dmrt2, Prdm16,
Hoxa13, Dlx4, Gli2, Tfam, Foxk1, Nr2f1, Cdx2, Tfap4, Grhl1, Maff, Gsx1, Csrnp1, Irf6, Tlx2, Hand2, Nr5a1, Tbx21, Foxg1, Sox17, Ikzf3, Foxh1, Bsx, Foxj3, Rora, Nr4a1,
Six5, Hoxb13, Bptf, Pou2f3, Pou1f1, Pax7, Creb3, Foxo4, Plagl2, Atf4, Alx4, Nkx6-3, Dmrta1, Elf2, Hand1, Lonp1, Mafb, Pknox1, Tbx2, Egr3, Hey2, Zfp174, Foxf2, Bcl6, Ezh2,
Snai1, Lhx4, Meox1, Foxk2, Foxe1, E2f6, Trim24, Isx, Irf3, Nr1h4, Hesx1, Six4, Rfx3, Pbx4, Gli3, Esr1, Prdm1, Irx1, Gcm2, Pbx3, Six1, Prox1, Zbtb14, Nr2e3, Hoxb1,
Pknox2, Myf5, Foxo3, Spdef, Pparg, Foxd1, Dmrtc2, Ets2, Zscan10, Foxn1, Gli1, Hsf3, Polrmt, Six2, Hsf1, Sox9, Sox7, Klf14, Foxp3, Tead4, Fli1, Erf, Hoxb2, Zfp711, Hmx3,
Kdm6b, Irf5, Dmbx1, E2f2, Foxi1, Sp5, Rxra, Foxp2, Sox8, Foxc1, Rorb, Rarb, Nfe2l2, Ptf1a, Tbxt, Nr4a3, Dmrt1, Suz12, Irf2, Rxrg, Rxrb, Dmrta2, Meis1, Hsf2, Nfyb,
Hoxa1, Ctcfl1, Pbx1, Ppara, Nsd2, Fezf1, Meis2, Smad4, Dmrt3, Elk3, Nkx6-2

Genes annotated directly: enables, ISO (102):
Ahr, Alx1, Arid5a, Atf6, Bcl11b, Bcl2, Calcoco1, Camta2, Chchd2, Chchd2l2, Chchd2l3, Csrnp3, Ctcf, Cux1, Cux2, Cxxc5l1, E2f3, Egr4, Eomes, Ercc6, Esx1, Fezf2, Grhl2, Grhl3, Gsc2,
Hey1, Hic1, Hmbox1, Hoxa2, Hoxa7, Hoxb8, Ikzf1, Ikzf4, Irx2, Lef1, Lhx2, Lhx3, Maf, Mef2c, Meis3, Men1, Meox2, Mir214, Mmp12, Msx1, Msx2, Myod1, Myog, Nanog, Ncor1,
Ncor2, Neurog2, Nfatc1, Nfatc3, Nfya, Nkx2-2, Nkx3-1, Nobox, Obox2l2, Pax3, Pitx2, Pou2f1, Pou3f4, Pou5f2, Pou6f1, Prdm2, Prdm5, Rbpj, Rela, Rfx5, Satb1, Scx, Shox2, Six3, Smad1,
Snai2, Sox1, Sox13, Sox2, Sox6, Sp4, Tbx1, Tcf3, Tfap2a, Tfap2b, Tp53bp1, Ventx, Yy2, Zbtb33, Zbtb35, Zbtb4, Zbtb49, Zbtb7a, Zfp105, Zfp110, Zfp148, Zfp263, Zfp281, Zfp42, Zfp523,
Zic3, Zkscan3

Genes annotated directly: enables, ISS; IEA; ISO (9):
Batf, Gzf1, Pou4f2, Pou4f3, Repin1, Tbx3, Tp63, Zfp24, Zgpat

Genes annotated directly: enables, IBA (7):
- Zfp451 (zinc finger protein 451)
- Myrf (myelin regulatory factor)
- Zfp787 (zinc finger protein 787)
- Jmjd4 (jumonji domain containing 4)
- Zfp316 (zinc finger protein 316)
- Rag2 (recombination activating 2)
- Myrfl (myelin regulatory factor-like)

Genes annotated directly: enables, ISS; ISO (13):
Bmal1, Cebpg, Clock, Cxxc5, Egr2, Hlf, Hnrnpu, Osr2, Pou3f3, Pou4f1, Ppargc1a, Tbx5, Zbtb18

Genes annotated directly: enables, IBA; IEA; ISO (4):
- Pou2af2 (POU class 2 homeobox associating factor 2)
- Csrnp2 (cysteine and serine rich nuclear protein 2)
- Nlrp3 (NLR family, pyrin domain containing 3)
- Hlx (H2.0-like homeobox)

Shown not to apply (3):
- Dmrtb1 (DMRT-like family B with proline-rich C-terminal, 1)
- Hopx (HOP homeobox): enables, ISO
- Nr0b1 (nuclear receptor subfamily 0, group B, member 1): enables, ISO

Complexes and other annotated entities (1):
- bZIP transcription factor complex, Cebpa-Ddit3: enables, IDA PMID:8657121
